Organism: Mus musculus
Source: Alliance of Genome Resources curated wild-type expression
Aspect: anatomical structure

Genes expressed here (17):
- Shh (sonic hedgehog signaling molecule): (TS17, RNA in situ) PMID:15680353
- Tbx1 (T-box 1): (TS17, knock-in reporter) PMID:16284121; (TS17, knock-in reporter) PMID:11971873; 1 more
- Itga6 (integrin alpha 6): (TS18, RT-PCR) PMID:7621877; (TS16, RT-PCR) PMID:7621877
- Hoxb1 (homeobox B1): (TS17, RNA in situ) PMID:15680353
- Itgb4 (integrin beta 4): (TS18, RT-PCR) PMID:7621877; (TS16, RT-PCR) PMID:7621877
- Isl1 (ISL1 transcription factor, LIM/homeodomain): (TS17, RNA in situ) PMID:22087235
- Nkx2-6 (NK2 homeobox 6): (TS16, RNA in situ) PMID:10733590
- Itgb1 (integrin beta 1 (fibronectin receptor beta)): (TS18, RT-PCR) PMID:7621877; (TS16, RT-PCR) PMID:7621877
- Foxi3 (forkhead box I3): (TS17, RNA in situ) PMID:15376323
- Esrp1 (epithelial splicing regulatory protein 1): (TS17, RNA in situ) PMID:23233200
- Eya1 (EYA transcriptional coactivator and phosphatase 1): (TS17, RNA in situ) PMID:19235731
- Rhox4b (reproductive homeobox 4B): (TS16, RNA in situ) PMID:14648851
- Jag1 (jagged 1): (TS17, RNA in situ) PMID:26577899
- Pax1 (paired box 1): (TS17, RNA in situ) PMID:15581866; (TS17, RNA in situ) PMID:2453291
- Lmo2 (LIM domain only 2): (TS16, RNA in situ) PMID:10631184
- Pax9 (paired box 9): (TS19, RNA in situ) PMID:7649395; (TS16, RNA in situ) PMID:10733590; 1 more
- Rhob (ras homolog family member B): (TS17, RNA in situ) PMID:10906464

Further genes annotated to more specific terms (8):
- Gata3 (GATA binding protein 3)
- Fgf4 (fibroblast growth factor 4)
- Pbx1 (pre B cell leukemia homeobox 1)
- Fgf8 (fibroblast growth factor 8)
- Hoxa3 (homeobox A3)
- Fgf15 (fibroblast growth factor 15)
- Sox2 (SRY (sex determining region Y)-box 2)
- Ptch1 (patched 1)

Structure: 4th branchial pouch
Identifier: EMAPA:16766
Parent terms: is a branchial pouch; part of 4th branchial arch
Child terms with annotated genes: 4th branchial pouch endoderm (10)
